THOC3 (Homo sapiens): relations recorded in curated interaction databases

THOC3 interacts with ACE2 (BioGRID) [PMID 36057605]; ALYREF (BioGRID/HPRD) [PMID 11979277, 15998806, 17190602, 23222130, 35831314]; APEX1 (BioGRID) [PMID 28986522]; API5 (BioGRID) [PMID 27684187]; APPBP2 (IntAct/BioGRID) [PMID 28514442, 33961781]; ATG16L1 (BioGRID) [PMID 30196744]; BCLAF1 (IntAct/BioGRID) [PMID 26496610]; BIRC3 (BioGRID) [PMID 30948266]; BRCA1 (BioGRID) [PMID 22990118]; CAPZB (BioGRID) [PMID 35271311]; CCT2 (IntAct/BioGRID) [PMID 28514442, 33961781]; CCT3 (IntAct/BioGRID) [PMID 28514442, 33961781]; CCT4 (IntAct/BioGRID) [PMID 28514442, 33961781]; CCT5 (IntAct/BioGRID) [PMID 28514442, 33961781]; CCT6A (IntAct/BioGRID) [PMID 28514442, 33961781]; CCT6B (IntAct/BioGRID) [PMID 28514442, 33961781]; CCT7 (BioGRID) [PMID 33961781]; CFTR (IntAct) [PMID 36012204]; CIC (BioGRID) [PMID 29844126]; CIT (BioGRID) [PMID 31586073]; CLUH (IntAct/BioGRID) [PMID 28514442, 33961781]; CUL3 (BioGRID) [PMID 35563538]; DDX39B (BioGRID/HPRD) [PMID 11979277, 15998806, 17190602, 23222130, 27684187, 35831314]; DLG4 (IntAct/BioGRID) [PMID 21653829]; EGLN3 (BioGRID) [PMID 26972000].
THOC3 interacts with ESR1 (IntAct/BioGRID) [PMID 31527615]; ESR2 (BioGRID) [PMID 29509190]; H3C1 (BioGRID) [PMID 36089195]; H3C10 (BioGRID) [PMID 36089195]; H3C11 (BioGRID) [PMID 36089195]; H3C12 (BioGRID) [PMID 36089195]; H3C2 (BioGRID) [PMID 36089195]; H3C3 (BioGRID) [PMID 36089195]; H3C4 (BioGRID) [PMID 36089195]; H3C6 (BioGRID) [PMID 36089195]; H3C7 (BioGRID) [PMID 36089195]; H3C8 (BioGRID) [PMID 36089195]; H4C1 (BioGRID) [PMID 30804502]; H4C11 (BioGRID) [PMID 30804502]; H4C12 (BioGRID) [PMID 30804502]; H4C13 (BioGRID) [PMID 30804502]; H4C14 (BioGRID) [PMID 30804502]; H4C15 (BioGRID) [PMID 30804502]; H4C16 (BioGRID) [PMID 30804502]; H4C2 (BioGRID) [PMID 30804502]; H4C3 (BioGRID) [PMID 30804502]; H4C4 (BioGRID) [PMID 30804502]; H4C5 (BioGRID) [PMID 30804502]; H4C6 (BioGRID) [PMID 30804502]; H4C8 (BioGRID) [PMID 30804502].
THOC3 interacts with H4C9 (BioGRID) [PMID 30804502]; HDGF (BioGRID) [PMID 21907836]; HDLBP (BioGRID) [PMID 36244648]; HNF4A (BIND) [PMID 14988562]; KLHDC3 (BioGRID) [PMID 33961781]; KLHDC9 (IntAct/BioGRID) [PMID 28514442, 33961781]; LRRK2 (IntAct) [PMID 31046837]; MLKL (IntAct/BioGRID) [PMID 21988832]; MYC (BioGRID) [PMID 35013218]; MYCN (BioGRID) [PMID 35013218]; NCBP1 (BioGRID) [PMID 17190602, 23222130]; NCBP3 (IntAct) [PMID 26382858, 32960270]; NUDCD2 (IntAct) [PMID 25036637]; NUPR1 (BioGRID) [PMID 32780723]; NXF1 (BioGRID) [PMID 35831314]; ODF2 (IntAct) [PMID 35709258]; PAK2 (BioGRID) [PMID 26344197]; PEPD (BioGRID) [PMID 35831314]; PRKN (BioGRID) [PMID 35256949, 35987950]; PTEN (BioGRID) [PMID 31685992]; RAF1 (BioGRID) [PMID 36244648]; SARNP (BioGRID) [PMID 35831314]; SLC26A1 (HPRD) [PMID 11979277]; SNAI1 (BioGRID) [PMID 29331416]; SNRNP70 (BioGRID) [PMID 29802200].
THOC3 interacts with TAF15 (BioGRID) [PMID 29884807]; TCP1 (IntAct/BioGRID) [PMID 28514442, 33961781]; THOC1 (IntAct/BioGRID/HPRD) [PMID 11979277, 22939629, 26344197, 26496610, 28514442, 29395067 and 1 more]; THOC2 (IntAct/BioGRID/HPRD) [PMID 11979277, 15998806, 17190602, 22939629, 23222130, 26344197 and 4 more]; THOC5 (IntAct/BioGRID) [PMID 15998806, 22939629, 23222130, 26344197, 26496610, 28514442 and 2 more]; THOC6 (IntAct/BioGRID) [PMID 22939629, 26344197, 28514442, 33961781]; THOC7 (IntAct/BioGRID) [PMID 22939629, 26344197, 26496610, 28514442, 33961781, 35831314]; TK1 (IntAct/BioGRID) [PMID 21900206]; TRIM25 (BioGRID) [PMID 29117863]; TRIM67 (BioGRID) [PMID 36215168]; TTC1 (BioGRID) [PMID 22939629]; TULP3 (BioGRID) [PMID 33187986]; UBE2M (BioGRID) [PMID 28581483]; UBE2O (BioGRID) [PMID 36273042]; UBQLN2 (BioGRID) [PMID 30442662]; UFL1 (BioGRID) [PMID 32807901]; UTRN (BioGRID) [PMID 22939629]; VIM (BioGRID) [PMID 22939629]; YOD1 (IntAct/BioGRID) [PMID 19615732]; ZC3H11A (BioGRID) [PMID 35831314]; ZC3H15 (BioGRID) [PMID 22939629]; ZC3H18 (BioGRID) [PMID 29298432]; ZCRB1 (BioGRID) [PMID 22939629]; ZKSCAN5 (BioGRID) [PMID 22939629]; ZRANB1 (BioGRID) [PMID 35944360].
THOC3 is in a complex with ACIN1 (CORUM) [PMID 12226669]; ALYREF (IntAct/CORUM) [PMID 12226669, 14681455, 15998806, 33191911]; AQR (CORUM) [PMID 12226669]; BCAS2 (CORUM) [PMID 12226669]; BUD13 (CORUM) [PMID 12226669]; BUD31 (CORUM) [PMID 12226669]; CACTIN (CORUM) [PMID 12226669]; CD2BP2 (CORUM) [PMID 12226669]; CDC40 (CORUM) [PMID 12226669]; CDC5L (CORUM) [PMID 12226669]; CDK12 (CORUM) [PMID 12226669]; CFAP20 (CORUM) [PMID 12226669]; CHTOP (IntAct) [PMID 14681455, 33191911]; CIRBP (CORUM) [PMID 12226669]; CPSF6 (CORUM) [PMID 12226669]; CRNKL1 (CORUM) [PMID 12226669]; CTNNBL1 (CORUM) [PMID 12226669]; CWC15 (CORUM) [PMID 12226669]; CWC22 (CORUM) [PMID 12226669]; DDX17 (CORUM) [PMID 12226669]; DDX23 (CORUM) [PMID 12226669]; DDX39A (IntAct) [PMID 14681455, 33191911]; DDX39B (IntAct/CORUM) [PMID 12226669, 14681455, 15998806, 33191911]; DDX3X (CORUM) [PMID 12226669]; DDX41 (CORUM) [PMID 12226669].
THOC3 is in a complex with DDX46 (CORUM) [PMID 12226669]; DDX5 (CORUM) [PMID 12226669]; DHX15 (CORUM) [PMID 12226669]; DHX16 (CORUM) [PMID 12226669]; DHX38 (CORUM) [PMID 12226669]; DHX8 (CORUM) [PMID 12226669]; DHX9 (CORUM) [PMID 12226669]; DNAJC8 (CORUM) [PMID 12226669]; EFTUD2 (CORUM) [PMID 12226669]; EIF4A3 (CORUM) [PMID 12226669]; ERH (IntAct) [PMID 14681455, 33191911]; ESS2 (CORUM) [PMID 12226669]; FYTTD1 (IntAct) [PMID 14681455, 33191911]; HTATSF1 (CORUM) [PMID 12226669]; IGF2BP3 (CORUM) [PMID 12226669]; IK (CORUM) [PMID 12226669]; ISY1 (CORUM) [PMID 12226669]; LSM2 (CORUM) [PMID 12226669]; LSM3 (CORUM) [PMID 12226669]; LSM4 (CORUM) [PMID 12226669]; LSM6 (CORUM) [PMID 12226669]; LSM7 (CORUM) [PMID 12226669]; LUC7L3 (CORUM) [PMID 12226669]; LUZP4 (IntAct) [PMID 14681455, 33191911]; MAGOH (CORUM) [PMID 12226669].
THOC3 is in a complex with MFAP1 (CORUM) [PMID 12226669]; MOV10 (CORUM) [PMID 12226669]; MTREX (CORUM) [PMID 12226669]; NCBP1 (CORUM) [PMID 12226669]; NCBP2 (CORUM) [PMID 12226669]; NCBP3 (IntAct) [PMID 14681455, 33191911]; NUDT21 (CORUM) [PMID 12226669]; PABPC1 (CORUM) [PMID 12226669]; PAXBP1 (CORUM) [PMID 12226669]; PLRG1 (CORUM) [PMID 12226669]; POLDIP3 (IntAct) [PMID 14681455, 33191911]; PPIE (CORUM) [PMID 12226669]; PPIH (CORUM) [PMID 12226669]; PPIL1 (CORUM) [PMID 12226669]; PPIL2 (CORUM) [PMID 12226669]; PPIL3 (CORUM) [PMID 12226669]; PPM1G (CORUM) [PMID 12226669]; PPWD1 (CORUM) [PMID 12226669]; PRP4K (CORUM) [PMID 12226669]; PRPF18 (CORUM) [PMID 12226669]; PRPF19 (CORUM) [PMID 12226669]; PRPF3 (CORUM) [PMID 12226669]; PRPF31 (CORUM) [PMID 12226669]; PRPF4 (CORUM) [PMID 12226669]; PRPF40A (CORUM) [PMID 12226669].
THOC3 is in a complex with PRPF6 (CORUM) [PMID 12226669]; PRPF8 (CORUM) [PMID 12226669]; PUF60 (CORUM) [PMID 12226669]; RBM15 (CORUM) [PMID 12226669]; RBM17 (CORUM) [PMID 12226669]; RBM22 (CORUM) [PMID 12226669]; RBM25 (CORUM) [PMID 12226669]; RBM39 (CORUM) [PMID 12226669]; RBM8A (CORUM) [PMID 12226669]; RNPS1 (CORUM) [PMID 12226669]; SARNP (IntAct) [PMID 14681455, 33191911]; SART1 (CORUM) [PMID 12226669]; SF1 (CORUM) [PMID 12226669]; SF3A1 (CORUM) [PMID 12226669]; SF3A2 (CORUM) [PMID 12226669]; SF3A3 (CORUM) [PMID 12226669]; SF3B1 (CORUM) [PMID 12226669]; SF3B2 (CORUM) [PMID 12226669]; SF3B3 (CORUM) [PMID 12226669]; SF3B4 (CORUM) [PMID 12226669]; SF3B6 (CORUM) [PMID 12226669]; SLU7 (CORUM) [PMID 12226669]; SMNDC1 (CORUM) [PMID 12226669]; SMU1 (CORUM) [PMID 12226669]; SNRNP200 (CORUM) [PMID 12226669].
THOC3 is in a complex with SNRNP27 (CORUM) [PMID 12226669]; SNRNP40 (CORUM) [PMID 12226669]; SNRNP70 (CORUM) [PMID 12226669]; SNRPA (CORUM) [PMID 12226669]; SNRPA1 (CORUM) [PMID 12226669]; SNRPB (CORUM) [PMID 12226669]; SNRPB2 (CORUM) [PMID 12226669]; SNRPC (CORUM) [PMID 12226669]; SNRPD1 (CORUM) [PMID 12226669]; SNRPD2 (CORUM) [PMID 12226669]; SNRPD3 (CORUM) [PMID 12226669]; SNRPE (CORUM) [PMID 12226669]; SNRPF (CORUM) [PMID 12226669]; SNRPG (CORUM) [PMID 12226669]; SNU13 (CORUM) [PMID 12226669]; SNW1 (CORUM) [PMID 12226669]; SPEN (CORUM) [PMID 12226669]; SRRM1 (CORUM) [PMID 12226669]; SRRM2 (CORUM) [PMID 12226669]; SRRT (CORUM) [PMID 12226669]; SRSF1 (CORUM) [PMID 12226669]; SRSF11 (CORUM) [PMID 12226669]; SRSF2 (CORUM) [PMID 12226669]; SRSF3 (CORUM) [PMID 12226669]; SRSF4 (CORUM) [PMID 12226669].
THOC3 is in a complex with SRSF5 (CORUM) [PMID 12226669]; SRSF6 (CORUM) [PMID 12226669]; SRSF7 (CORUM) [PMID 12226669]; SRSF9 (CORUM) [PMID 12226669]; SYF2 (CORUM) [PMID 12226669]; TCERG1 (CORUM) [PMID 12226669]; TFIP11 (CORUM) [PMID 12226669]; THOC1 (IntAct/CORUM) [PMID 12226669, 14681455, 15833825, 15998806, 33191911]; THOC2 (IntAct/CORUM) [PMID 12226669, 14681455, 15833825, 15998806, 33191911]; THOC5 (IntAct/CORUM) [PMID 12226669, 14681455, 15833825, 15998806, 33191911]; THOC6 (IntAct/CORUM) [PMID 12226669, 14681455, 15833825, 15998806, 33191911]; THOC7 (IntAct/CORUM) [PMID 12226669, 14681455, 15833825, 15998806, 33191911]; TRA2B (CORUM) [PMID 12226669]; TRIR (CORUM) [PMID 12226669]; TXNL4A (CORUM) [PMID 12226669]; U2AF1 (CORUM) [PMID 12226669]; U2AF2 (CORUM) [PMID 12226669]; U2SURP (CORUM) [PMID 12226669]; USP39 (CORUM) [PMID 12226669]; VIRMA (CORUM) [PMID 12226669]; WBP11 (CORUM) [PMID 12226669]; WTAP (CORUM) [PMID 12226669]; XAB2 (CORUM) [PMID 12226669]; ZC3H11A (IntAct) [PMID 14681455, 33191911]; ZNF207 (CORUM) [PMID 12226669].